# neuroblast delamination

Organism: Macaca mulatta
Source: Gene Ontology annotations
Aspect: biological process
Evidence codes: IBA biological aspect of ancestor; IEA electronic annotation

The negative regulation of cell adhesion process in which a neuroblast splits off of a neurectodermal sheet.

Genes annotated directly (1):
- AKNA (AT-hook transcription factor): involved in, IBA; IEA

Identifier: GO:0060234
Parent terms: is a delamination
